Organism: Mus musculus
Source: DIANA-TarBase v9

Targets supported by HITS-CLIP (29):
Actl6a, Btg2, C1qbp, Camk4, Dennd1b, Fosl2, Id3, Il6ra, Mdh1, Myo9b, Nr6a1, Osm, Pdcd4, Pdlim5, Ptgs2, Pttg1ip, Reep3, Scmh1, Setd5, Slc2a9, Socs1, Tapbp, Tmpo, Top2a, Vps13d,
Zfp280b, Zfp512b, Zfp568, Zfr

microRNA: mmu-miR-12188-5p
